Organism: Mus musculus
Source: Enrichr library MGI Mammalian Phenotype 2017
Set type: genes associated with a phenotype

Genes (9):
Cd79b, Igh-J, Ighm, Ikzf1, Jak3, Prkdc, Rag1, Spi1, Tcf3

Gene set: MP:0008071 absent B cells
